Organism: Arabidopsis thaliana
Source: Gene Ontology annotations
Aspect: molecular function
Evidence codes: IEA electronic annotation

Genes annotated directly (2):
- AT2G17650 (AMP-dependent synthetase and ligase family protein): enables, IEA
- AAE1 (acyl activating enzyme 1): enables, IEA

GO term: short-chain fatty acid-CoA ligase activity
Catalysis of the reaction: a short-chain fatty acid + ATP + CoA = a short-chain fatty acyl-CoA + AMP + diphosphate. A short-chain fatty acid has an aliphatic tail containing fewer than 6 carbons.
Identifier: GO:0031955
Synonyms: short-chain fatty-acid-CoA ligase activity; short-chain-fatty-acid-CoA ligase activity
Parent terms: is a fatty acid-CoA ligase activity
